Organism: Homo sapiens
Source: Harmonizome dataset CCLE Cell Line Gene CNV Profiles (part 1 of 2)
Set type: cell line
Association: gene-cell line associations by copy number variation of gene across cell lines
Measurement: copy number variation by microarray

High copy number (2086):
MPV17L, GABRD, PLS3, ACADSB, TMEM52, CALML6, CPTP, TAS1R3, LOC148413, MRPL20, DVL1, CCNL2, INTS11, MXRA8, AURKAIP1, PUSL1, VWA1, ANKRD65, TMEM278, ATAD3C, SSU72, ATAD3B, FNDC10, ATAD3A, TMEM240,
MIB2, ACAP3, NADK, SLC35E2B, MMP23B, SCNN1D, BMERB1, LOC100130417, FAM41C, LOC100288069, NDUFAF5, ESF1, FLRT3, LINC00115, LINC01128, MMP23A, MIR551A, HMX3, BUB3, HMX2, NKX1-2, OAT, TBR1, EBP, WDR13,
LOC100129534, MORN1, SKI, SSR4, GLOD5, HDAC6, TMEM187, MIR718, MIR3202-2, MIR3202-1, TBC1D25, ABCD1, BCAP31, WAS, IDH3G, MIR4251, NAA10, RBM3, PNCK, PLXNB3, PQBP1, PEX10, PDZD4, IRAK1, SUV39H1,
SLC6A8, RENBP, TIMM17B, MECP2, ERAS, ACTRT2, FAAP20, PRKCZ, RER1, L1CAM, PIM2, SLC35A2, HCFC1, PCSK1N, GATA1, SRPK3, PRDM16-DT, TEX36, TEX36-AS1, LINC01342, C1orf159, RNF223, CFAP74, GNB1, B3GALT6,
SDF4, TNFRSF4, C1QTNF12, UBE2J2, OPN1LW, TEX28, OPN1MW, OPN1MW2, NANOS1, TKTL1, SNORA19, SNORA70, RPL10, DNASE1L1, TAFAZZIN, CACUL1, SLC10A3, G6PD, FAM3A, ATP6AP1, GDI1, FAM50A, LAGE3, PLXNA3, IKBKG,
EMD, UBL4A, CTAG2, FLNA, ADRA2A, RPL13AP6, SHOC2, MIR4680, BBIP1, PDCD4-AS1, PDCD4, SMNDC1, SMC3, DUSP5, RBM20, MXI1, MARCHF7, WDSUB1, CD302, GCG, IFIH1, FAP, GCA, DPP4, KLHL17,
HES4, PLEKHN1, PERM1, ISG15, NOC2L, ACVR1C, DAPL1, SAMD11, ZNF93, ZNF253, SEL1L2, CYTIP, PSMD14, SLC4A10, CHST15, PRDM16, ARHGEF16, MEGF6, CTBP2, FAM53B, MIR4296, EEF1AKMT2, ZRANB1, MIR4484, DHX32,
BCCIP, EDRF1, FLJ37035, MMP21, LOC283038, UROS, ACVR1, UPP2, PKP4, KCNH7, DENND10, EIF3A, MIR4785, BAZ2B, TXNRD1, MTCP1, CMC4, RAB39B, LOC115110, FUNDC2, PRXL2B, TTC34, MMEL1, SMIM9, AVPR2,
PLCH2, HES5, BRCC3, TNFRSF14, ARHGAP4, F8, PANK4, MIR429, TNFRSF18, MIR200A, MIR200B, TTLL10, AGRN, CCDC148-AS1, ATRNL1, PLA2R1, TANK, LHPP, MIR34A, CPXM2, GPR26, LINC00663, ZNF506, TANC1, PCLO,
SLC45A1, HMGB3, CD99L2, MTMR1, B3GALT1, RBMS1, GABRQ, MAGEA6, CSAG1, MAGEA12, MAGEA3, MIR105-2, MIR105-1, MIR767, MAGEA5P, FMR1, DKC1, GAB3, MIR548I4, FMR1-AS1, SNORA36A, MPP1, MIR664B, FMR1NB, SNORA56,
XIRP2, CCDC148, KLHL41, BBS5, FASTKD1, ITGB6, SCN7A, TTC21B-AS1, LOC100506124, TTC21B, SCN1A, GPR157, GRB14, SLC2A5, SLC2A7, TMEM201, CA6, ABRAXAS2, NMNAT1, FAM90A1, FAM86FP, GABRE, MAGEA4, MIR452, MIR4330,
CNGA2, FATE1, PRRG3, GPR50, VMA21, NSDHL, CETN2, LOC100533997, MAGEA10, LZIC, TSPAN7, LINC01433, PRNP, PRNT, PRND, ADRA1D, PCNA, PCNA-AS1, TMEM230, SLC4A11, SLC23A2, LOC643406, LINC00658, ITPA, RASSF2,
BGN, LINC00654, CTNNBIP1, CERS6-AS1, DHRS9, CERS6, SNORA70F, MIR4774, CFAP210, PHOSPHO2, PPIG, SPEF1, CDC25B, CENPB, AP5S1, ADAM33, GFRA4, ATRN, SMOX, SIGLEC1, DNAAF9, MIR103B2, MIR103A2, FIGN, MAVS,
GALNT3, CSRNP3, PANK2, SDHAP3, DDRGK1, LZTS3, FASTKD5, UBOX5-AS1, UBOX5, AVP, OXT, MRPS26, GNRH2, GPCPD1, RNF24, PIK3CD-AS1, SCN3A, H6PD, SLC35E2A, CDK11A, CDK11B, SIRPA, PDYN, STK35, TGM3,
TGM6, SNORD119, SNRPB, SPSB1, SLC38A11, CHGB, LRRN4, TRMT6, SHLD1, FERMT1, CRLS1, MCM8, PNMA3, BMP2, PNMA5, PASD1, GABRA3, VBP1, D21S2088E, ZFP92, CPXM1, C20orf141, PCED1A, TMEM239, ZNF343,
EBF4, MIR1292, NOP56, SNORD86, SNORD57, SNORA51, SNORD110, SNORD56, TMC2, IDH3B, VPS16, PTPRA, PROKR2, CCNQ, DUSP9, ATP2B3, STK39, SPC25, G6PC2, NOSTRIN, ABCB11, CLSTN1, PIK3CD, ADISSP, HSPA12B,
ENO1-AS1, ENO1, SPANXN4, LPCAT1, ZNF14, LOC100289473, SIRPG, C12orf42, STAB2, SCN2A, ZNF275, MAGEA1, MIR4718, DEFB129, DEFB128, DEFB132, TRIB3, ZCCHC3, SOX12, DEFB126, DEFB127, ISM1, ISM1-AS1, ZNF185, NRSN2,
SPTLC3, HAUS7, TREX2, BTBD3, CDS2, LRP2, HAO1, NTN4, TMX4, ERCC4, SCN9A, MIR3924, MIR193B, MIR365A, MRTFB, UBE2NL, SPANXN3, SLITRK4, SPANXN2, GP2, UMOD, OR51A4, PDILT, LINC00485, ASCL1,
JAG1, MKKS, SNAP25, LAMP5, SLX4IP, SMG1, SIRPD, RBCK1, TCF15, CSNK2A1, SRXN1, SLC52A3, TBC1D20, TASP1, PARN, KLHL23, PHOSPHO2-KLHL23, PAH, FKBP1A, SDCBP2-AS1, FKBP1A-SDCBP2, SDCBP2, SNPH, NSFL1C, SIRPB2,
C20orf202, TMEM74B, FAM110A, PSMF1, ANGPT4, LITAF, RSL1D1, GSPT1, KNOP1, CCP110, VPS35L, GPRC5B, BFAR, PLA2G10, RSPO4, GDE1, TMC5, LOC339593, ANKEF1, SNAP25-AS1, PAK5, NT5DC3, TNP2, PRM1, PRM3,
PRM2, RMI2, DEXI, CIITA, CPPED1, COBLL1, TNFRSF17, SHISA9, NTAN1, CLIC2, TMLHE, SSB, METTL5, LINC01124, SP5, OR51A2, NXT2, GUCY2F, DCAF17, METTL8, RAD21L1, PURB, OGDH, MIR4657, SNORA9,
SNHG15, GORASP2, MYO1G, SNORA5A, SNORA5C, SNORA5B, GAD1, SNN, SNORD96B, MIR3978, TMED4, DDX56, NPC1L1, TXNDC11, IQCK, CAMK2B, SCRT2, CLEC19A, ACSM5, SYT17, TDG, HSP90B1, UQCC6, MIR3652, RRN3,
TMC7, COQ7, ITPRIPL2, SOCS1, TTC41P, CLEC16A, C20orf96, TRPC5OS, TRPC5, KCNE5, PSMD10, ACSL4, CYBRD1, UBR3, NACAD, FASTKD4, PPIA, H2AZ2, TLK1, RAMP3, ZMIZ2, MYO3B, GPR139, TMEM164, CAPN6,
CRIPTO3, DCX, MIR484, ABCC1, NDE1, ACSM1, WASHC3, NUP37, IGF1, PMCH, PARPBP, ACSM2A, OR56B1, OR52N4, HCFC2, NFYB, TRIM34, MIR3180-4, OR52D1, TRIM5, TRIM22, TM2D2, HTRA4, UBQLN3, UBQLNL,
OR52H1, OR52B6, DEFB125, MIR1911, MIR1298, ALG13, MARF1, ACSM2B, ATG4A, COL4A6, TSC22D3, VSIG1, SLC25A12, DYNC1I2, OR52E2, OR52A1, OR52A5, CCM2, CEP20, BCAR4, ABCC6P2, RTL9, CHRDL1, ZC3H7A, NUDCD3,
ADAM5, OR51B6, OR51B2, OR51M1, OR51B4, OR51Q1, HBD, HBBP1, HBE1, RIC3, OR51V1, HBB, LMO1, SFPQ, OR51I1, GLT8D2, RIN2, NAA20, PLEKHA2, CSTF2, TAF7L, CENPI, TIMM8A, DRP2, SCP2D1-AS1,
SCP2D1, LOC100270804, LINC00652, SNORA35, MIR1912, MIR764, MIR1264, AMOT, MIR4329, IRS4, MMP26, OR51L1, OR52J3, MIR448, LOC100130264, TUB, EIF3F, NLRP10, OR10A6, OR10A3, NPIPA1, MID2, C1orf216, CLSPN, NCDN,
KIAA0319L, AMMECR1, ADAM18, SLC9A1, OR51I2, RPA2, DZANK1, LINC00851, MIR3192, POLR3F, RBBP9, ADAM9, SEC23B, SMIM26, HBG2, DTD1, SLC25A33, ARMCX5, TMSB15A, NXF4, GPRASP2, GPRASP1, ARMCX5-GPRASP2, GPRASP3, RAB9B,
CRNKL1, LOC100130964, MMP13, OR5P3, NOX1, HNRNPH2, GLA, SYTL4, TNMD, SRPX2, OVOL2, MGME1, SNORD17, SNX5, KAT14, PET117, MMP3, MMP1, MMP10, MMP12, WTAPP1, RPA4, OR5E1P, METAP1D, SERTM2,
SLC24A3, LOC283299, TEX13A, TEX13B, HAT1, TFAP2E, PSMB2, ZMYM4, AGO4, OR51B5, NOMO1, CHRNA1, LOC643486, ABCC6, GPATCH3, GPN2, FAM76A, IFI6, PPP1R8, SCARNA1, STX12, SFSWAP, HBG1, WIPF1, PTAFR,
RNU11, GMEB1, TCEAL6, BEX5, NXF5, TCEAL2, ZMAT1, DLX1, DLX2, ITGA6, RAB40AL, LINC00630, PLP1, KHDC3L, OOEP, DDX43, ADAM32, ARMCX6, ARMCX1, RBMXL2, ZNF214, NLRP14, RPL36A-HNRNPH2, ARMCX4, BTK,
RPL36A, TSPAN6, LINC02902, MIR548AN, BANF2, OR56A1, LHFPL1, PIWIL1, CHN1, MMP8, E2F7, TIMM10B, OR6A2, OR2AG1, ARFIP2, OR10A2, OR10A4, OR2D2, RRP8, DNHD1, ILK, TAF10, OR2AG2, DCHS1, TPP1,
GVINP1, OR10A5, PRPS1, PHETA1, MRPL17, AGO1, SLC41A2, LY75, LY75-CD302, TEKT2, COL8A2, ADPRS, PAK3, FZD10, FZD10-AS1, LOC100190940, HPX, NR0B2, KHDC1L, SNORD99, SNORA61, SNHG12, SNORA16A, SNORA44, RAB42,
BEX1, SMPDL3B, FGR, XKR8, ZCCHC18, LOC286437, OR2D3, THEMIS2, TAF12, MMP17, CCDC59, MIR4497, TRPV4, GLTP, TCHP, DNAJC8, GIT2, NUDC, KDF1, SLC15A4, YTHDF2, MIR3612, ZMYM1, C12orf76, ANKRD13A,
RAPGEF4-AS1, GLT1D1, PDK1, SMPD1, APBB1, BFSP1, LRCOL1, KHDC1, DPPA5, P2RX2, OR52L1, TMEM31, GLRA4, ASCL3, SNORA3A, RPL27A, SNORA3B, TRIM66, CGAS, TCP11L2, CKAP4, MAP7D1, NUAK1, TRAPPC3, ALDH1L2,
AKIP1, ARMCX2, C11orf16, ARMCX3, ZNF215, MED18, PCDH19, PHACTR4, POLR3B, OR56A4, SYT9, PUS1, TNS3, DDX51, NOC4L, KIZ, RIPPLY1, CLDN2, PWWP3B, COL4A5, SEMA6D, MIR933, ATP5MC3, MTO1, BRAP,
TMEM9B, NRIP3, ATF2, NTS, MORN3, ORAI1, SH2B3, SNORA23, HOXD13, EVX2, MMP27, LNPK, CSRP2, ZDHHC17, CCDC63, PPP1CC, AGO3, OR56B4, PGAM5, HVCN1, PXMP2, GPR155, OVCH2, CYB5R2, OLFML1,
TRIM3, POLE, IPO7, TRNAU1AP, SRRM1, OPRD1, SNHG3, RCC1, OR52E6, ACACB, OR52N2, TMEM200B, ATP5IF1, SRSF4, TACC1, MYH11, EPB41, SESN2, NXF3, FAM199X, ESX1, TRNP1, TENT5B, FOXN4, SETD1B,
LINC01089, HPD, OR56A3, OR56A5, RHOF, AHDC1, FAM222A, FAM222A-AS1, METTL25, IFT81, TNNT3, DSTN, RRBP1, DENND2B, CNGA4, C11orf42, FHIP1B, OR52B2, OR52W1, MIR3922, STK33, TMEM263, MTERF2, RAPGEF4, WASHC4,
KCNH3, MCRS1, FAM186B, PRPF40B, SCUBE2, KRT8P41, MIR5691, PRDM4, ASCL4, PWP1, LINC01257, RERE, RAN, ADM, NKX2-4, LOC100130238, SNORA49, ULK1, EP400P1, EP400, GALNT9, BET1L, CIMAP1A, RADX, BBS10,
OSBPL8, STX2, LOC440117, RTL4, RIMBP2, TMEM120B, ATXN2, ZNF143, LOC644656, HOXD9, HOXD12, HOXD10, HOXD11, MTX2, HOXD8, HOXD-AS2, HOXD4, HOXD1, HOXD3, MIR10B, HAGLR, ANKLE2, BIRC2, DENND5A, ATP2B1-AS1,
TMEM123, BIRC3, EYA3, CSF3R, LINC02393, ALX1, MYL2, VHRT, LOC100335030, CUX2, ANAPC7, TCTN1, SP3, SCRN3, CIRSR, SP9, LINC01305, TCEAL3, TCEAL1, TCEAL4, MORF4L2-AS1, MORF4L2, CAVIN3, LYVE1, PPFIBP2,
MIR617, MTRNR2L8, MIR4485, RNF141, MMP7, MIR2114, MAMLD1, FICD, ISCU, SART3, CMKLR1, KCNQ1DN, WSCD2, KCNQ1OT1, MACROD2-AS1, WDTC1, PCSK2, RLIG1, RNF34, PLCB1, INSM1, RPL21P28, ZC3H11D, XKRX, PSMD9,
BCL7A, CFAP251, MMAB, MVK, CEP290, TMTC3, KITLG, MRPL23, LINC00943, H19, MIR675, MRPL23-AS1, SYT8, TNNI2, XRCC6P5, TUBA1C, TUBA1A, RALGAPA2, CTSD, IFITM10, TUBA1B, LMBR1L, DHH, CDCA7, CRY1,
LOC100505978, AMPD3, CORO1C, USP30-AS1, SVOP, DAO, ALKBH2, USP30, UNG, KCNQ1, BAG4, SSH1, HTR2C, LSM1, LUZP4, RBMXL3, ZNF703, LOC728739, ZNF133, RASSF9, LINC00944, NKX2-2, OTOR, XRN2, BCDIN3D-AS1,
BCDIN3D, SNRPB2, RNF128, NRK, SERPINA7, NCKAP5L, TBC1D8B, KCNQ5, ALDH2, WEE1, TMBIM6, LINC03042, POC1B-GALNT4, GALNT4, TMEM41B, ATP2B1, CFAP300, CHFR, GOLGA3, GMPS, DNAJC22, TSPAN19, TROAP, C1QL4, LRRIQ1,
MAPKAPK5-AS1, ADAM1A, ERP29, TMEM116, RPL6, RBM41, ZNF10, ARPC3, RAD9B, PPTC7, ATP2A2, GPN3, VPS29, FAM216A, SPATS2, OLA1, EVA1B, MNMIP1, PLCB4, TBX5, TBX5-AS1, IRAG1-AS1, CD81, TSSC4, LIN7A,
MIR618, MMP20, TRPM5, MYF5, MYF6, MAP3K20-AS1, STK40, LINC00939, MAP3K20, YAP1, PKD1P1, SELPLG, TMEM119, CDKN1C, LOC644961, NAV3, ANAPC5, CAMKK2, BEX4, LOC100128554, SLC25A53, KDM2B, KCTD10, MECR, UBE3B,
MIR4298, FAM99A, ADGRD1, NLRP6, CACNB3, PGGHG, RIC8A, RHEBL1, IFITM5, NDUFA12, KMT2D, PRPH, LSP1, RIC8B, C12orf75, OR5P2, STAR, ASH2L, FBRSL1, CTR9, SNORD97, EIF4G2, RFX4, LOC100287944, GLIPR1L1,
GLIPR1L2, MIR1252, PAX1, SLC66A2, TXNL4A, HSBP1L1, LOC283332, IFITM2, EIF4EBP1, FAIM2, OAS3, OAS2, IRAG1, LSM10, GOT1L1, MRPS15, KIF16B, SIGIRR, PKP3, MLXIP, DUSP8, ANO9, KCNG2, KRTAP5-AS1, KRTAP5-4,
KRTAP5-1, KRTAP5-2, LARP4, SLC6A15, LINC00507, OAS1, RPH3A, DNAAF6, NUP62CL, IFITM3, IFITM1, PLPP5, ZNF285, DDHD2, ALG3, VWA5B2, MIR1224, ZNF268, CAMK2N2, ECE2, CERS5, COX14, GPD1, NOPCHAP1, SNORD66,
CHRD, THPO, CLCN2, FAM131A, POLR2H, THRAP3, PAWR, BEX2, BEX3, TCEAL9, TCEAL7, SCN8A, FIGNL2, TBX3, PTPRQ, PHLDA1, PHLDA2, NAP1L4, CARS1, SNORA54, MRGPRG, MRGPRE, MRGPRG-AS1, ACVRL1, TSPAN32,
ASCL2, C11orf21, LOC728084, SLC67A1-AS, SLC67A1, CFAP61, EOLA1-DT, IDS, OSBPL5, FCN3, SYTL1, CD164L2, MAP3K6, TMEM222, P2RX4, ARL13A, TRMT2B, ZNF26, CCDC92, GPR3, TCEAL5, TCEAL8, EOLA2-DT, TMEM233, KRT19P2,
MIR492, SIRT3, NAA25, ANKRD33, MKRN9P, WNT1, WNT10B, DDN, ZBED5, FAM99B, PRKAG1, ZBED5-AS1, SCT, DRD4, CDHR5, B4GALNT4, DIABLO, B3GNT4, IL31, VPS33A, LRRC43, ASIC1, APPL2, SMARCD1, KRTAP5-6,
ADGRA2, BRF2, LOC728024, ZNF140, LRCH2, IL13RA2, OR52I2, OR52I1, KRTAP13-1, MIR4327, KRTAP13-2, KRTAP27-1, KRTAP23-1, TRIM68, KRTAP26-1, KRTAP24-1, KRTAP25-1, LINC00307, CLDN8, LINC01432, MUCL1, FKBP11, RND1, DRC2, DDX23,
ARF3, CAPS2, CTDP1, PTDSS2, PPFIA2, RAB11FIP1, AQP2, AQP6, AQP5, MIR1293, LIMA1, FAM186A, KRTAP5-5, CSNK2A3, P2RX7, PLBD2, ADRB3, PSMD13, ACAD10, TRAFD1, ABTB3, OSCP1, LHX5, OR51G2, OR51G1,
SDSL, SDS, FMNL3, TAMALIN, ATG101, ACVR1B, NR4A1, OR51T1, LETM2, ZNF605, RACGAP1, KRTAP5-3, DIP2B, OR52R1, OR51F2, BRSK2, OR51F1, MAPKAPK5, HCAR3, HCAR1, DENR, OR52K1, OR52K2, OR51S1, HCAR2,
OR51A7, NSD3, PSMD2, EIF4G1, OR7E12P, ZNF195, RBFA, MIR4701, ADCY6, NAP1L1, HECTD4, EID3, MIR4699, MTM1, ART5, LOC440028, ZKSCAN2, ACSS3, OR6C3, ATP6V0A2, OTOGL, OR6C75, DNAH10, RNH1, PRKAB1,
HSPB8, SPMIP11, LINC00934, MIR210, MIR210HG, HRAS, RASSF7, LRRC56, LMNTD2, TOLLIP-DT, MYO1H, MUC2, MUC5B, TOLLIP, NOS1, TMPRSS12, LETMD1, HIGD1C, SLC11A2, IRF7, ATF1, CEND1, PIDD1, SLC25A22, CD151,
RPLP2, POLR2L, CRACR2B, SNORA52, PNPLA2, TSPAN4, MUC6, CHID1, PDXDC1, AP2A2, NR2C1, TMEM80, EPS8L2, LOC171391, GATD1, DEAF1, RBM19, FGD6, CDK2AP1, SBNO1, AACS, CLDN17, VSIG10, RSRC2, GLYCAM1,
DAZAP2, CELA1, DCD, LACRT, GALNT6, KNTC1, BIN2, POU6F1, SMAGP, KCNC2, HNF1A-AS1, HNF1A, TRIM21, OASL, C12orf43, CFAP73, SLC8B1, DDX54, RITA1, DRC10, TPCN1, BTNL9, DTX1, PEBP1, TMEM35A,
KRT80, DDX55, SALL3, CHRNA10, VPS37B, HIP1R, ABCB9, CCDC62, MIR4304, ARL6IP4, OGFOD2, PPP1R12A, ART1, RAB40A, MRPL42, UBE2N, LINC00908, ATXN7L3B, LOC100131655, KSR2, TMX3, LINC00847, HEIH, SBF2-AS1, LOC554206,
EOLA1, AQP8, LCMT1-AS2, ZFP62, LCMT1, MAGEA11, OR51E2, OR6C65, OR6C1, EOLA2, SUDS3, SWAP70, MIR1178, OR6C76, OR6C2, NFATC1, MIR4472-2, LOC143666, PHRF1, TFCP2, CSRNP2, RFC5, WSB2, MGAT1, SOX6,
ACADS, TALDO1, VEZT, MIR331, MIR3685, ATP9B, LOC100507091, MTRFR, MPHOSPH9, ERLIN2, PLPBP, OR52M1, OR51D1, OR2AP1, TMT1B, C11orf40, OR10P1, OR51E1, SLC4A8, KRR1, GLIPR1, TESPA1, NEUROD4, PPP1R1A, PDE1B,
OR2Y1, KRT73, MIR5700, CEP83-DT, RASAL1, CALCB, CLIP1-AS1, LALBA, OR8S1, DSEL, ZNF516, ANP32D, LYLDT1, LINC02874, RILPL2, BICDL1, KMT5A, SNRNP35, ZNF84, RILPL1, MIR3908, TMEM132B, TMED2, MIR1278, GLRX2,
NUP98, MIR620, EEA1, LOC100507377, SOCS2-AS1, SOCS2, LOC339298, POC1B, CBLN2, SNORD96A, CIT, MIR4638, TRIM41, SNORD95, MIR4299, RACK1, SYT1, DUSP6, MAP1LC3B2, TMEM185A, ARHGAP17, FBXO21, ZNF664, OR6C70, OR6C68,
TESC, CHP2, CFAP53, CXXC1, MBD1, OR9K2, ERN2, LOC100190986, NPIPB3, PLK1, OR6C74, OR6C6, UBFD1, NDUFAB1, DCTN5, LINC00173, PALB2, MIR4320, TRPC2, SKA1, MYO5B, SLC7A5P2, MIR5011, SMG1P3, IL1RAPL2,
GALR1, CCNT1, SNORA2B, SNORA2C, KANSL2, SNORA2A, MIR1291, SRRM4, TMT1A, PTH, MIR4700, UNC119B, MLEC, CABP1, LOC284788, FOXA2, LINC00261, PITPNM2, KCNU1, GTSF1, MIR4498, RAB35, DHX37, PTPN11, DNAJC14,
TMEM198B, ORMDL2, SARNP, GDF11, CD63, RDH5, MMP19, PARD6G-AS1, TSHZ1, PTGR3, RFLNA, ZCCHC8, NCKAP1L, SPRING1, KRT2, KRT72, SPPL3, RNFT2, TMCC3, USP44, HRK, OR52B4, RHOG, PGAP2, PARD6G,
CALCA, CLIP1, CYP2R1, POP5, RO60, UCHL5, INSC, MIR548AV, RBBP6, ADNP2, MIR4686, ZNF641, CDH19, LOC400655, ZNF236, TSSC2, COPB1, INSYN2A, TNRC6A, OR10A7, SLC5A11, CD226, FBXO15, C18orf63, TIMM21,
TRIM52, OR6C4, EARS2, GGA2, GALNT18, USP31, ATP5MC2, SNORD58A, SNORD58C, SNORD58B, RPL17, MIR1539, MED13L, HS3ST2, CRADD, C18orf32, RPL17-C18orf32, SCARNA17, ACAA2, MAPK4, MRO, ME2, ELAC1, LIPG, PA2G4,
ZC3H10, RPL41, PLXNC1, LINC00592, CEP83, FANK1, CALCOCO1, TRIM7, LOC100505817, CACNG3, SMIM21, MIR4687, CCKBR, H1-7, MIR5188, UBC, TH, IGF2, INS-IGF2, MIR483, INS, IGF2-AS, LINC01630, BRI3BP, ZNF740,
MIR378C, KRT74, SCNN1B, KRT71, RPS26, PMEL, CDK2, DGKA, KRT3, KRT1, KRT82, PYM1, KRT4, KRT77, RAB5B, IKZF4, SUOX, KRT75, RPLP0, C10orf90, GCN1, RTTN, KRT79, KRT78, CNDP1,
ZNF407-AS1, ESPL1, KRT7, CNDP2, EIF2B1, LINC01465, MIRLET7I, MON2, ZNF407, MBP, ZBTB7C, PSMA1, KRT86, COG7, OR2V1, CYB5A, OR52E8, GTF3C1, CCDC102B, ATF7, SCNN1G, LOC100652999, NPFF, SS18, METAP2

Gene set: DMS454
disease: carcinoma, small cell (Cell Line Ontology, CLO_0002798)
